GO term: spindle assembly involved in female meiosis I
Species: Xenopus laevis
Database: Gene Ontology annotations
Description: The aggregation, arrangement and bonding together of a set of components to form the spindle during meiosis I of a meiotic cell cycle in females. An example of this is found in Drosophila melanogaster.
Identifier: GO:0007057
Parent terms: is a spindle assembly involved in female meiosis; part of female meiosis I
Aspect: biological process
Evidence codes: IEA electronic annotation

Genes annotated directly (2):
- ndc80.L (NDC80 kinetochore complex component L homeolog): acts upstream of or within, IEA
- ndc80.S (NDC80 kinetochore complex component S homeolog): acts upstream of or within, IEA
